Organism: Homo sapiens
Source: ChEA3 tissue library, colon
Content: genes co-expressed with the factor in samples of this tissue

Co-expressed genes (300):
MCF2L2, KLRD1, ZNF445, RILPL1, CLN5, FAM228B, PGBD4, HNRNPA1P54, ZNF527, YWHAQP5, ZNF26, PCDHA4, OLA1P3, TOGARAM2, KIR3DX1, MORN3, CYB5R5, SSTR2, SRD5A1, CCDC122, CACNA1A, NPFFR1, PKD1L2, GLB1L3, ADGRD2,
TCF23, SAG, CCDC144A, HTN1, TTC7B, ZKSCAN3, ZSCAN30, ZNF891, RP5-1000K24.2, FBXO48, ADAM32, SEC14L6, USP8, KCNA7, ZNF493, TCAF2, C2orf81, ZNF667, SLC35E3, INTU, ZNF382, CFAP251, KIF6, ZFP42, PARP15,
KCNB1, FGF13, SLC1A6, SLC7A14, TTC34, ZNF225, EFCAB6, CCL16, DENND2C, PLEKHD1, ZNF37BP, CFAP221, MGAT4C, ZNF562, CEP89, TCTN1, ZFP14, TNFRSF9, DRC8, SCD5, ZNF542P, ACBD7, AP003068.18, OPRM1, GPR137C,
CFAP69, ZYG11A, CTCFL, ZNF716, CYP4F8, TMEM192, KYNU, SHISA9, TMC2, KIN, MTRFR, CYP1A2, SCRG1, MTO1, FBXO15, LDHAL6CP, GALR1, ORAI2, AP006285.1, AP006285.2, CIMIP5, ZNF99, LCLAT1, GPALPP1, RP11-169L17.3,
ZC3H11D, SFXN2, POTEC, CASP14, ZNF626, TMEM78, SLC4A8, UNC13C, ERVW-1, PPP5D1P, CD300LD, ZNF780A, MYLK3, L2HGDH, CPAMD8, C2CD3, SPATA6L, RPS6KA5, C2orf92, KCNG4, RAD51D, RP11-307A17.2, ZBTB8B, CTD-2206N4.4, CFAP74,
NANOG, ZNF713, CSMD3, KAT7, ASB3, GTF2IP7, TRMT9B, WTIP, POU5F2, SPTLC3, ST8SIA5, AP4S1, CSPG4P12, CCDC169, PLA2G2C, SLC4A5, LIN28A, CACNG8, FAM227A, CCDC30, SCAND2P, GRM6, FAM221A, HRH4, ADAMTS16,
ZDHHC15, CFAP107, ZNF826P, FRRS1L, AP002962.1, EPPIN, ZNF850, BSND, ZNF8, NXNL2, XRCC2, TMPRSS11B, FAM241A, WDR31, CNDP1, AC008072.1, SLFN12L, RP11-58E21.1, TMEM213, PLEKHA5, ZNF793, SV2B, OR7D2, XKR5, RBM22P2,
LINC02898, CA5B, EML6, PINLYP, OPA3, UNC80, GLIPR1L2, PCDHGA8, RP11-44F14.1, HTRA4, ZNF480, WHAMMP2, CEACAM22P, PLEKHA1, CDH7, PGBD2, WDPCP, TRIM73, ZNF726, CCDC125, RP11-484L7.2, TIGD1, BEND2, PRDM14, FTO,
CLLU1, TEX35, ZNF774, GYG2P1, CACNB4, ORC4, GVQW1, RHD, CRX, GRIK2, ATP6V0A2, AL023806.1, ARHGAP22, CTD-2554C21.2, CRPPA, SCART1, ZNF568, AC009060.1, SLC16A10, ZNF333, PUS7L, ZNF268, TRAPPC3L, P2RX5-TAX1BP3, PCDH15,
C8orf34, RP11-99A14.1, IDO2, ZNF383, ATXN3, MLANA, PCDHA9, HTN3, PLA2G4D, L3MBTL4, RP11-111M22.2, CYP46A1, CHRNB4, PRND, TRPM8, PNPLA1, TPH2, C12orf60, TMEM116, ZNF470, PNLIPRP1, NEK5, STK33, DNAL1, LYRM4,
ORC6, FBXO40, ZNF675, KCNMB3, ZNF471, NEGR1, MAS1, RP11-624J6.2, HELB, SLITRK5, ARL10, AS3MT, RP11-453N18.1, CFLAR, GNRHR2, RP11-386I23.1, ZNF554, RPAP2, SLC36A3, ZNF506, RP11-583F2.1, SLC36A2, NABP1, TBC1D7, BTBD7P1,
VWA5B1, SRARP, CYSLTR1, FRK, CEP43, ZNF670-ZNF695, SLC19A4P, KRTAP9-6, SCLY, TMEM68, SZT2, MPPED2, RP11-586D19.1, AKR1B15, ADCY2, AC110926.4, CHST12, CNR2, ACOXL, DSCAM, RP11-597G23.1, KIAA2012, RP1-217P22.2, IQCF3, CA6

Transcription factor: ZNF419 (zinc finger protein 419)
